LIMA1 (Homo sapiens): relations recorded in curated interaction databases

LIMA1 interacts with ABI2 (DIP) [PMID 24357318]; ABLIM1 (IntAct/BioGRID) [PMID 26496610]; ABRA (BioGRID) [PMID 33961781]; ACSL1 (BioGRID) [PMID 35831314]; ACTA1 (BioGRID) [PMID 26496610]; ACTB (IntAct/BioGRID) [PMID 26496610, 34079125]; ACTBL2 (IntAct/BioGRID) [PMID 30021884]; ACTC1 (IntAct/BioGRID) [PMID 26496610, 30890647]; ACTG1 (BioGRID) [PMID 26496610]; ACTN4 (IntAct/BioGRID) [PMID 26496610]; ACTR2 (IntAct/BioGRID) [PMID 26496610]; ADARB1 (BioGRID) [PMID 32433965]; AFAP1 (IntAct/BioGRID) [PMID 26496610]; AFDN (IntAct/BioGRID) [PMID 27173435]; AGAP1 (IntAct/BioGRID) [PMID 27173435]; AHCY (IntAct) [PMID 28877994]; AHNAK (IntAct/BioGRID) [PMID 26496610]; AIFM1 (IntAct/BioGRID) [PMID 29568061]; ANKRD34A (IntAct/BioGRID) [PMID 27173435]; ANLN (IntAct/BioGRID) [PMID 26496610, 31586073]; ANXA2 (IntAct/BioGRID) [PMID 26496610]; AP2A1 (IntAct/BioGRID) [PMID 26496610]; AP2A2 (IntAct/BioGRID) [PMID 26496610]; AP2B1 (IntAct/BioGRID) [PMID 26496610]; AP2M1 (IntAct/BioGRID) [PMID 26496610].
LIMA1 interacts with APP (BioGRID) [PMID 21832049]; ARHGAP21 (IntAct/BioGRID) [PMID 26496610]; ARHGAP24 (BioGRID) [PMID 36168627]; ARPC1B (IntAct/BioGRID) [PMID 26496610]; ARPC3 (IntAct/BioGRID) [PMID 26496610]; ARPC5L (IntAct/BioGRID) [PMID 26496610]; ARRB1 (IntAct/BioGRID) [PMID 17620599]; ARRB2 (IntAct/BioGRID) [PMID 17620599]; ATG16L1 (BioGRID) [PMID 30196744]; ATP2A2 (DIP) [PMID 24357318]; ATP6V1B1 (BioGRID) [PMID 22939629]; AURKB (BioGRID) [PMID 31586073]; BAP1 (BioGRID) [PMID 35446349]; BASP1 (IntAct/BioGRID) [PMID 26496610]; BCL7C (IntAct/BioGRID) [PMID 28514442]; BIRC3 (BioGRID) [PMID 25569716]; BMI1 (IntAct/BioGRID) [PMID 24457600, 34316702]; BMP2K (IntAct/BioGRID) [PMID 26496610]; BRD1 (BioGRID) [PMID 33961781]; BRD7 (BioGRID) [PMID 30940648]; BRK1 (DIP) [PMID 24357318]; BTF3 (BioGRID) [PMID 33644029]; C9orf78 (BioGRID) [PMID 35241646]; CALD1 (IntAct/BioGRID) [PMID 26496610, 35271311]; CALM1 (BioGRID) [PMID 26496610].
LIMA1 interacts with CALM2 (IntAct/BioGRID) [PMID 26496610]; CALM3 (BioGRID) [PMID 26496610]; CAMSAP2 (IntAct/BioGRID) [PMID 27173435]; CANX (IntAct/BioGRID) [PMID 29568061]; CAPZA1 (IntAct/BioGRID) [PMID 26496610]; CAPZA2 (IntAct/BioGRID) [PMID 26496610]; CAPZB (IntAct/BioGRID) [PMID 26496610, 35271311]; CAT (IntAct/BioGRID) [PMID 29568061]; CAV1 (IntAct/BioGRID) [PMID 26496610]; CBY1 (IntAct/BioGRID) [PMID 27173435]; CCAR1 (BioGRID) [PMID 35831314]; CCDC50 (IntAct/BioGRID) [PMID 26496610]; CCDC8 (BioGRID) [PMID 24711643]; CCNF (BioGRID) [PMID 33729478, 36114006]; CD44 (IntAct/BioGRID) [PMID 26496610]; CDC25B (IntAct/BioGRID) [PMID 27173435]; CDC25C (IntAct/BioGRID) [PMID 27173435]; CDC42 (IntAct/BioGRID) [PMID 26496610, 31980649]; CDCA5 (BioGRID) [PMID 31010829]; CDH1 (IntAct/DIP/BioGRID) [PMID 18093941, 25468996]; CDIPT (DIP) [PMID 24357318]; CDK16 (IntAct/BioGRID) [PMID 27173435]; CDK2 (IntAct/BioGRID) [PMID 26496610]; CDK7 (IntAct/BioGRID) [PMID 32707033, 36042349]; CDKL2 (IntAct/BioGRID) [PMID 32707033].
LIMA1 interacts with CEP55 (BioGRID) [PMID 25659891]; CFL1 (IntAct/BioGRID) [PMID 26496610]; CFL2 (IntAct/BioGRID) [PMID 26496610]; CFTR (IntAct/BioGRID) [PMID 17110338, 26618866, 29924966, 36012204]; CGN (IntAct/BioGRID) [PMID 27173435]; CHMP4B (BioGRID) [PMID 31586073]; CIC (BioGRID) [PMID 29844126]; CIT (BioGRID) [PMID 31586073]; CLEC4D (BioGRID) [PMID 34709727]; CLINT1 (IntAct/BioGRID) [PMID 26496610]; CLTA (IntAct/BioGRID) [PMID 26496610]; CLTB (IntAct/BioGRID) [PMID 26496610]; CLTC (IntAct/BioGRID) [PMID 26496610]; CLTCL1 (IntAct/BioGRID) [PMID 26496610]; COBL (IntAct/BioGRID) [PMID 26496610]; CORO1B (IntAct/BioGRID) [PMID 26496610]; CORO1C (IntAct/BioGRID) [PMID 26496610]; CORO2A (IntAct/BioGRID) [PMID 26496610]; CPM (IntAct/BioGRID) [PMID 26496610]; CPSF3 (BioGRID) [PMID 35831314]; CRYAA (BioGRID) [PMID 24453475]; CRYGD (BioGRID) [PMID 33961781]; CSNK1G3 (IntAct/BioGRID) [PMID 26496610]; CTBP1 (IntAct) [PMID 31041561]; CTNNA1 (IntAct/DIP) [PMID 18093941].
LIMA1 interacts with CTTN (IntAct) [PMID 28877994]; CUL3 (BioGRID) [PMID 35563538]; CUL7 (BioGRID) [PMID 24711643]; CYBRD1 (IntAct/BioGRID) [PMID 26496610]; CYFIP1 (IntAct/DIP/BioGRID) [PMID 24357318, 26496610]; DAB2 (IntAct/BioGRID) [PMID 26496610]; DAPK1 (IntAct/BioGRID) [PMID 29513927, 32707033]; DAPK3 (IntAct/BioGRID) [PMID 26496610]; DBN1 (IntAct/BioGRID) [PMID 26496610, 33961781]; DCLK1 (IntAct/BioGRID) [PMID 27173435]; DDX24 (BioGRID) [PMID 35864588]; DDX39B (BioGRID) [PMID 27684187, 35973989]; DDX46 (BioGRID) [PMID 35831314]; DECR2 (IntAct/BioGRID) [PMID 26496610]; DENND1A (IntAct/BioGRID) [PMID 26496610, 27173435]; DENND4A (IntAct/BioGRID) [PMID 27173435]; DENND4C (IntAct/BioGRID) [PMID 27173435]; DEPDC1B (IntAct/BioGRID) [PMID 27173435]; DIABLO (IntAct/BioGRID) [PMID 26496610]; DISC1 (IntAct/BioGRID) [PMID 29961565]; DOK2 (IntAct/BioGRID) [PMID 31980649]; DOT1L (BioGRID) [PMID 35850772]; DSG2 (IntAct/BioGRID) [PMID 26496610]; DST (DIP/BioGRID) [PMID 24357318, 26496610]; DYNLT5 (BioGRID) [PMID 33961781].
LIMA1 interacts with ECT2 (BioGRID) [PMID 31586073]; EDC3 (IntAct/BioGRID) [PMID 27173435]; EEF1D (IntAct/BioGRID) [PMID 26496610]; EFHD2 (IntAct/BioGRID) [PMID 26496610]; EGFR (IntAct/BioGRID) [PMID 24797263, 31980649]; EIF3H (IntAct/BioGRID) [PMID 26496610]; EIF4E2 (IntAct/BioGRID) [PMID 27173435]; EIF4G3 (BioGRID) [PMID 35831314]; ELK4 (IntAct/BioGRID) [PMID 31980649]; EMB (BioGRID) [PMID 33961781]; EPS15 (IntAct/BioGRID) [PMID 26496610]; ERLEC1 (BioGRID) [PMID 33961781]; ESR1 (BioGRID) [PMID 33731348]; ESR2 (IntAct) [PMID 21182203]; EZH2 (BioGRID) [PMID 24457600]; EZR (BioGRID) [PMID 34079125]; FAF1 (BioGRID) [PMID 35831314]; FAM110A (IntAct/BioGRID) [PMID 27173435]; FAM110B (IntAct/BioGRID) [PMID 27173435]; FAM53C (IntAct/BioGRID) [PMID 27173435]; FANCA (IntAct) [PMID 31585087]; FBP1 (BioGRID) [PMID 32041737]; FCHO2 (IntAct/BioGRID) [PMID 26496610]; FER (IntAct/BioGRID) [PMID 26496610]; FGD5 (BioGRID) [PMID 33762435].
LIMA1 interacts with FGFR1 (IntAct/BioGRID) [PMID 31980649]; FLNA (IntAct/BioGRID) [PMID 26496610]; FLNB (IntAct/BioGRID) [PMID 26496610]; FLOT1 (IntAct/BioGRID) [PMID 26496610]; FLOT2 (IntAct/BioGRID) [PMID 26496610]; FMNL1 (BioGRID) [PMID 23182705]; FNDC4 (BioGRID) [PMID 26186194]; FOS (IntAct/BioGRID) [PMID 35140242]; GAB2 (IntAct/BioGRID) [PMID 27173435]; GABRA1 (BioGRID) [PMID 36030824]; GAK (IntAct/BioGRID) [PMID 26496610]; GBF1 (BioGRID) [PMID 31519766]; GIGYF1 (IntAct/BioGRID) [PMID 27173435]; GIGYF2 (IntAct/BioGRID) [PMID 27173435]; GLDC (BioGRID) [PMID 34244482]; GOPC (IntAct/BioGRID) [PMID 28514442, 35831314]; GPRC5A (IntAct/BioGRID) [PMID 26496610]; GRB2 (IntAct) [PMID 12577067]; GSN (IntAct/BioGRID) [PMID 26496610]; GSTK1 (IntAct/BioGRID) [PMID 28514442, 33961781]; GTSE1 (IntAct/BioGRID) [PMID 26496610]; H3C1 (BioGRID) [PMID 26527279]; H3C10 (BioGRID) [PMID 26527279]; H3C11 (BioGRID) [PMID 26527279]; H3C12 (BioGRID) [PMID 26527279].
LIMA1 interacts with H3C2 (BioGRID) [PMID 26527279]; H3C3 (BioGRID) [PMID 26527279]; H3C4 (BioGRID) [PMID 26527279]; H3C6 (BioGRID) [PMID 26527279]; H3C7 (BioGRID) [PMID 26527279]; H3C8 (BioGRID) [PMID 26527279]; HAPSTR1 (BioGRID) [PMID 35776542]; HARS1 (BioGRID) [PMID 35831314]; HASPIN (IntAct/BioGRID) [PMID 32707033]; HDAC2 (BioGRID) [PMID 30737378]; HDAC4 (IntAct/BioGRID) [PMID 27173435]; HDAC6 (BioGRID) [PMID 35676659]; HDAC7 (IntAct/BioGRID) [PMID 27173435]; HIP1R (IntAct/BioGRID) [PMID 26496610]; HSPA1A (BioGRID) [PMID 32687490]; HSPA1B (BioGRID) [PMID 32687490]; HSPA5 (BioGRID) [PMID 36042349]; HSPA7 (BioGRID) [PMID 32687490]; HSPH1 (BioGRID) [PMID 35831314]; IFITM3 (BioGRID) [PMID 34709727]; IK (IntAct/BioGRID) [PMID 30021884]; IKBKG (IntAct) [PMID 14743216]; INF2 (IntAct/BioGRID) [PMID 26496610]; INPP5E (IntAct/BioGRID) [PMID 27173435]; INS (BioGRID) [PMID 32457219].
LIMA1 interacts with IPO7 (IntAct/BioGRID) [PMID 26496610]; IQGAP1 (IntAct/BioGRID) [PMID 26496610]; ITPR3 (IntAct/BioGRID) [PMID 26496610]; JPH3 (BioGRID) [PMID 33961781]; JUP (IntAct/BioGRID) [PMID 26496610]; KBTBD4 (BioGRID) [PMID 33417871]; KCTD10 (IntAct/BioGRID) [PMID 26496610]; KCTD3 (IntAct/BioGRID) [PMID 27173435]; KIF13B (IntAct/BioGRID) [PMID 27173435]; KIF14 (BioGRID) [PMID 31586073]; KIF1C (IntAct/BioGRID) [PMID 27173435]; KIF20A (BioGRID) [PMID 31586073]; KIF23 (BioGRID) [PMID 31586073]; KRAS (IntAct/BioGRID) [PMID 26496610]; KRT18 (DIP) [PMID 24357318]; KRT19 (DIP) [PMID 24357318]; KRT8 (DIP) [PMID 24357318]; KSR1 (IntAct/BioGRID) [PMID 27173435]; LARP1 (IntAct/BioGRID) [PMID 27173435]; LCP1 (DIP) [PMID 24357318]; LGALS1 (IntAct/BioGRID) [PMID 26496610]; LPIN3 (IntAct/BioGRID) [PMID 27173435]; LRCH3 (IntAct/BioGRID) [PMID 24255178]; LRFN1 (IntAct/BioGRID) [PMID 27173435]; LRRC39 (IntAct/BioGRID) [PMID 26186194, 28514442, 33961781].
LIMA1 interacts with LRRK2 (BioGRID) [PMID 20876399]; LSP1 (IntAct/BioGRID) [PMID 28514442]; LUZP1 (IntAct/BioGRID) [PMID 26496610]; LUZP4 (BioGRID) [PMID 25662211]; LYN (IntAct/BioGRID) [PMID 26496610]; MAGI1 (IntAct/BioGRID) [PMID 27173435]; MAP1LC3B (BioGRID) [PMID 33545068]; MAP3K21 (IntAct/BioGRID) [PMID 27173435]; MAP3K3 (IntAct) [PMID 14743216]; MAPK7 (IntAct/BioGRID) [PMID 31980649]; MAPKAP1 (IntAct/BioGRID) [PMID 27173435]; MAPRE1 (IntAct/BioGRID) [PMID 26496610]; MAPT (IntAct) [PMID 35063084]; MAST3 (IntAct/BioGRID) [PMID 27173435]; MCM7 (IntAct) [PMID 23764002]; MELK (IntAct/BioGRID) [PMID 27173435]; METTL14 (IntAct/BioGRID) [PMID 29507755]; MFHAS1 (IntAct/BioGRID) [PMID 29513927]; MISP (IntAct/BioGRID) [PMID 26496610]; MKI67 (IntAct/BioGRID) [PMID 26949251]; MOV10 (BioGRID) [PMID 22658674]; MPRIP (IntAct/BioGRID) [PMID 26496610]; MTA2 (IntAct/BioGRID) [PMID 31980649]; MTMR10 (BioGRID) [PMID 33961781]; MYC (BioGRID) [PMID 35013218].
LIMA1 interacts with MYCN (BioGRID) [PMID 35013218]; MYH9 (IntAct/BioGRID) [PMID 26496610]; MYL6 (IntAct/BioGRID) [PMID 28514442]; MYO18A (IntAct/DIP/BioGRID) [PMID 24357318, 26496610]; MYO19 (IntAct/BioGRID) [PMID 26496610]; MYO1B (IntAct/BioGRID) [PMID 26496610]; MYO1C (IntAct/BioGRID) [PMID 26496610]; MYO1E (IntAct/BioGRID) [PMID 26496610]; MYO5A (IntAct/BioGRID) [PMID 26496610]; MYO5B (IntAct/BioGRID) [PMID 26496610]; MYO5C (IntAct/BioGRID) [PMID 26496610]; NAA40 (BioGRID) [PMID 33916271]; NADK (IntAct/BioGRID) [PMID 27173435]; NAPA (IntAct) [PMID 28877994]; NAPG (IntAct) [PMID 28877994]; NAV1 (IntAct/BioGRID) [PMID 27173435]; NCKAP1 (DIP/BioGRID) [PMID 24357318, 35831314]; NEK4 (IntAct/BioGRID) [PMID 25798074]; NEXN (IntAct/BioGRID) [PMID 26496610, 28514442]; NF1 (IntAct/BioGRID) [PMID 27173435]; NHSL1 (DIP) [PMID 24357318]; NPC1 (BioGRID) [PMID 33144569]; NRBP1 (BioGRID) [PMID 35831314]; NTRK1 (BioGRID) [PMID 25921289]; NUDCD2 (BioGRID) [PMID 32665550].
LIMA1 interacts with NUMBL (IntAct/BioGRID) [PMID 26496610]; NUPR1 (BioGRID) [PMID 32780723]; NXF1 (BioGRID) [PMID 22658674]; OBSL1 (BioGRID) [PMID 24711643]; OCRL (IntAct) [PMID 25107275]; OSBPL6 (IntAct/BioGRID) [PMID 27173435]; OVOL2 (BioGRID) [PMID 35896951]; PACSIN3 (IntAct/BioGRID) [PMID 26496610]; PAK1 (IntAct/BioGRID) [PMID 31980649]; PALM2AKAP2 (IntAct/BioGRID) [PMID 26496610]; PAN2 (BioGRID) [PMID 23398456]; PARK7 (IntAct/BioGRID) [PMID 29128334]; PAXIP1 (BioGRID) [PMID 22990118]; PCNX3 (IntAct/BioGRID) [PMID 26496610]; PDHA1 (IntAct/BioGRID) [PMID 29128334]; PDLIM1 (IntAct/BioGRID) [PMID 26496610]; PGAM5 (BioGRID) [PMID 31536960]; PHF1 (BioGRID) [PMID 29846670]; PHGDH (IntAct) [PMID 28877994]; PHLDB2 (IntAct/BioGRID) [PMID 27173435]; PHLPP1 (BioGRID) [PMID 33397691]; PIAS1 (BioGRID) [PMID 34537242]; PICALM (IntAct/BioGRID) [PMID 26496610]; PIK3C2A (IntAct/DIP/BioGRID) [PMID 24357318, 26496610]; PIK3CA (IntAct) [PMID 34591642].
LIMA1 interacts with PIM3 (IntAct/BioGRID) [PMID 32707033]; PINK1 (BioGRID) [PMID 31300519]; PLEC (IntAct/BioGRID) [PMID 26496610]; PLEKHA4 (BioGRID) [PMID 31091453]; PLEKHA5 (IntAct/BioGRID) [PMID 27173435]; PLEKHA7 (IntAct/BioGRID) [PMID 27173435, 28877994]; PLEKHG3 (IntAct/BioGRID) [PMID 26496610]; PLEKHG6 (IntAct/BioGRID) [PMID 28514442]; PML (BioGRID) [PMID 34795231]; POLA1 (BioGRID) [PMID 35831314]; POLA2 (BioGRID) [PMID 35831314]; PPM1H (IntAct/BioGRID) [PMID 27173435]; PPP1CA (IntAct/BioGRID) [PMID 26496610]; PPP1CB (IntAct/BioGRID) [PMID 26496610]; PPP1CC (IntAct/BioGRID) [PMID 26496610, 30344098]; PPP1R15A (IntAct) [PMID 29109149]; PPP1R18 (IntAct/BioGRID) [PMID 26496610]; PPP1R3C (IntAct/BioGRID) [PMID 28330616]; PPP1R9A (IntAct/BioGRID) [PMID 26496610]; PPP1R9B (IntAct/BioGRID) [PMID 26496610]; PRC1 (BioGRID) [PMID 31586073]; PRIM1 (BioGRID) [PMID 35831314]; PRKN (BioGRID) [PMID 35256949, 35987950]; PRMT1 (BioGRID) [PMID 34728620]; PRPF39 (BioGRID) [PMID 35831314].
LIMA1 interacts with PRPF8 (IntAct/BioGRID) [PMID 30021884]; PSMC1 (BioGRID) [PMID 35831314]; PSMC2 (BioGRID) [PMID 35831314]; PSMC3 (BioGRID) [PMID 35831314]; PSMC4 (BioGRID) [PMID 35831314]; PSMD1 (BioGRID) [PMID 35831314]; PTEN (BioGRID) [PMID 26561776]; PTPN14 (IntAct/BioGRID) [PMID 27173435]; PURA (BioGRID) [PMID 35831314]; RAB1A (IntAct/BioGRID) [PMID 26496610]; RAB3IP (IntAct/BioGRID) [PMID 27173435]; RAB40B (BioGRID) [PMID 33999101]; RAB5C (IntAct/BioGRID) [PMID 26496610]; RAC1 (IntAct/BioGRID) [PMID 26496610]; RAD18 (BioGRID) [PMID 27377895]; RAI14 (IntAct/BioGRID) [PMID 26496610]; RALA (IntAct/BioGRID) [PMID 26496610]; RANBP9 (BioGRID) [PMID 35833506]; RAP1A (IntAct/BioGRID) [PMID 26496610]; RAP1B (IntAct/BioGRID) [PMID 26496610]; RAP2C (IntAct/BioGRID) [PMID 26496610]; RASAL2 (IntAct/BioGRID) [PMID 27173435]; RBM39 (BioGRID) [PMID 28302793]; RDX (BioGRID) [PMID 34079125]; RHOA (IntAct/BioGRID) [PMID 26496610].
LIMA1 interacts with RIPK3 (IntAct) [PMID 14743216]; RNF168 (BioGRID) [PMID 27558965]; RNF2 (BioGRID) [PMID 24457600]; RNF38 (BioGRID) [PMID 35568845]; RNF4 (BioGRID) [PMID 32521226]; RPA1 (BioGRID) [PMID 24332808]; RPA2 (BioGRID) [PMID 24332808]; RPA3 (BioGRID) [PMID 24332808]; RPL23 (BioGRID) [PMID 33961781]; RPN1 (IntAct) [PMID 28877994]; RPRD1B (IntAct) [PMID 28877994]; RPSA (IntAct/BioGRID) [PMID 26496610, 28877994]; RPTOR (IntAct/BioGRID) [PMID 27173435]; RRAS2 (IntAct/BioGRID) [PMID 26496610]; RRBP1 (IntAct) [PMID 28877994]; RSPRY1 (IntAct) [PMID 28877994]; RTKN (IntAct/BioGRID) [PMID 27173435]; SAFB (IntAct) [PMID 28877994]; SDC4 (IntAct) [PMID 28877994]; SEC13 (IntAct) [PMID 28877994]; SEC16A (IntAct/BioGRID) [PMID 26496610]; SEC23A (IntAct) [PMID 28877994]; SEC23B (IntAct) [PMID 28877994]; SEC24C (IntAct) [PMID 28877994]; SEH1L (IntAct) [PMID 28877994].
LIMA1 interacts with SEMA7A (IntAct) [PMID 28877994]; SEPHS1 (IntAct) [PMID 28877994]; SEPTIN2 (IntAct) [PMID 28877994]; SEPTIN7 (IntAct) [PMID 28877994]; SEPTIN9 (BioGRID) [PMID 30975701]; SERPINH1 (IntAct) [PMID 28877994]; SET (IntAct) [PMID 28877994]; SETD1A (IntAct) [PMID 28877994]; SF1 (IntAct) [PMID 28877994]; SFN (IntAct/BioGRID) [PMID 36931259]; SFPQ (IntAct) [PMID 28877994]; SGF29 (IntAct) [PMID 28877994]; SGTA (IntAct) [PMID 28877994]; SH3BGRL (IntAct/BioGRID) [PMID 31980649]; SH3BP4 (IntAct/BioGRID) [PMID 27173435]; SH3BP5 (IntAct/BioGRID) [PMID 26496610]; SH3GL1 (IntAct) [PMID 28877994]; SH3KBP1 (IntAct) [PMID 28877994]; SH3PXD2A (IntAct/BioGRID) [PMID 27173435]; SH3RF3 (IntAct/BioGRID) [PMID 27173435]; SHKBP1 (IntAct) [PMID 28877994]; SHMT2 (BioGRID) [PMID 22658674]; SIK2 (BioGRID) [PMID 33947818]; SIPA1 (IntAct/BioGRID) [PMID 26496610]; SIPA1L1 (IntAct/BioGRID) [PMID 27173435].
LIMA1 interacts with SIPA1L3 (IntAct) [PMID 28877994]; SLBP (IntAct) [PMID 28877994]; SMN1 (IntAct) [PMID 28877994]; SMN2 (IntAct) [PMID 28877994]; SMTN (IntAct) [PMID 28877994]; SNRNP70 (IntAct) [PMID 28877994]; SNW1 (IntAct) [PMID 28877994]; SNX9 (IntAct) [PMID 28877994]; SORBS1 (IntAct) [PMID 28877994]; SORBS2 (IntAct/BioGRID) [PMID 26496610, 28877994]; SOX2 (BioGRID) [PMID 21280222]; SPECC1 (IntAct/BioGRID) [PMID 26496610]; SPINT1 (IntAct) [PMID 28877994]; SPTAN1 (IntAct/BioGRID) [PMID 26496610, 28877994]; SPTBN1 (IntAct/BioGRID) [PMID 26496610, 28877994]; SQSTM1 (IntAct) [PMID 28877994]; SRC (IntAct) [PMID 28877994]; SRGAP2 (IntAct/BioGRID) [PMID 27173435]; SRRM2 (IntAct) [PMID 28877994]; SRRT (IntAct) [PMID 28877994]; SRSF12 (IntAct/BioGRID) [PMID 27173435]; SSH2 (IntAct/BioGRID) [PMID 26496610]; SSR1 (IntAct) [PMID 28877994]; STARD13 (IntAct/BioGRID) [PMID 27173435]; STAT1 (IntAct/BioGRID) [PMID 35140242].
LIMA1 interacts with STOM (BioGRID) [PMID 26496610]; STOML2 (IntAct) [PMID 28877994]; STON2 (IntAct/BioGRID) [PMID 26496610, 28877994]; SUN2 (IntAct) [PMID 22555292]; SUZ12 (BioGRID) [PMID 24457600]; SVIL (IntAct/BioGRID) [PMID 20309963, 26496610]; SYDE1 (IntAct/BioGRID) [PMID 27173435]; SYNPO (IntAct/BioGRID) [PMID 26496610]; TBC1D25 (IntAct/BioGRID) [PMID 27173435]; TBCK (IntAct/BioGRID) [PMID 32707033]; TES (IntAct/BioGRID) [PMID 26496610, 28378594]; TESK2 (IntAct/BioGRID) [PMID 27173435]; TEX56P (BioGRID) [PMID 33961781]; TIAM1 (IntAct/BioGRID) [PMID 27173435]; TIMM50 (DIP) [PMID 24357318]; TMOD1 (IntAct/BioGRID) [PMID 26496610]; TMOD3 (IntAct/BioGRID) [PMID 26496610]; TNFAIP1 (IntAct/BioGRID) [PMID 26496610]; TOLLIP (BioGRID) [PMID 33545068]; TOMM20 (IntAct/BioGRID) [PMID 26496610]; TOP3B (BioGRID) [PMID 34709727]; TP53 (BioGRID) [PMID 25144556, 32807901]; TPRN (IntAct/BioGRID) [PMID 26496610]; TPT1 (BioGRID) [PMID 28846114]; TRIM37 (BioGRID) [PMID 33194618].
LIMA1 interacts with TRIM67 (BioGRID) [PMID 36215168]; TUBG1 (IntAct/BioGRID) [PMID 26496610]; TWF1 (IntAct/BioGRID) [PMID 26496610, 32707033]; TWF2 (IntAct/BioGRID) [PMID 26496610]; UBC (BioGRID) [PMID 23314748]; UBE2O (BioGRID) [PMID 36273042]; UBXN2A (IntAct/BioGRID) [PMID 26496610]; UBXN6 (BioGRID) [PMID 22337587]; UCHL3 (BioGRID) [PMID 30559450]; UFL1 (BioGRID) [PMID 32807901]; USP11 (BioGRID) [PMID 36490346]; USP14 (BioGRID) [PMID 30425250]; USP21 (IntAct/BioGRID) [PMID 27173435]; USP7 (BioGRID) [PMID 36243803]; UTRN (BioGRID) [PMID 35831314]; VCL (IntAct/BioGRID) [PMID 26496610]; VIRMA (BioGRID) [PMID 29507755]; WASF1 (DIP) [PMID 24357318]; WASF2 (DIP/BioGRID) [PMID 24357318, 35831314]; WASF3 (DIP) [PMID 24357318]; WDR1 (IntAct/BioGRID) [PMID 26496610]; WDR77 (BioGRID) [PMID 28977470]; XIAP (BioGRID) [PMID 36243803]; YES1 (IntAct/BioGRID) [PMID 26496610]; YWHAB (IntAct/BioGRID) [PMID 24255178, 36931259].
LIMA1 interacts with YWHAE (IntAct/BioGRID) [PMID 17979178, 36931259]; YWHAG (IntAct/BioGRID/HPRD) [PMID 15324660, 36931259]; YWHAH (IntAct/BioGRID) [PMID 17979178, 35831314, 36931259]; YWHAQ (IntAct/BioGRID) [PMID 15161933, 36931259]; YWHAZ (IntAct/BioGRID) [PMID 15161933, 36931259]; ZBTB18 (IntAct) [PMID 35800763]; ZBTB20 (IntAct/BioGRID) [PMID 26496610]; ZBTB21 (IntAct/BioGRID) [PMID 27173435]; ZCCHC8 (BioGRID) [PMID 35831314]; ZDHHC5 (IntAct/BioGRID) [PMID 26496610]; ZFP41 (IntAct/BioGRID) [PMID 26186194, 28514442, 33961781]; ZNF585A (BioGRID) [PMID 26496610]; ZNF638 (IntAct/BioGRID) [PMID 27173435]; ZRANB1 (BioGRID) [PMID 35944360].